# embryonic/larval dorsal pouch

Organism: Drosophila melanogaster
Source: Alliance of Genome Resources curated wild-type expression

Pouch shaped epidermal structure in the embryonic and larval head formed by the movement of the dorsal fold. The embryonic dorsal pouch incorporates the acron and dorsal regions of the head segment. In the larva, it branches dorsally from the larval atrium, just behind the mouth. It contains the dorsal section of the cephalopharyngeal skeleton (dorsal bridge and dorsal arms).

Genes expressed here (1):
- mth (methuselah): (embryonic stage 13, RNA in situ) PMID:22711569

Further genes annotated to more specific terms (6):
- eg (eagle)
- raw (raw)
- zen2 (zerknullt-related)
- Nrt (Neurotactin)
- mirr (mirror)
- RapGAP1 (Rap GTPase activating protein 1)

Identifier: FBbt:00001857
Synonyms: larval dorsal pouch
Parent terms: is a dorsal pouch; part of larval ocular segment; part of embryonic/larval foregut
Child terms with annotated genes: dorsal fold (6)
